Set: hsa-miR-4700-5p
Species: Homo sapiens
Database: Harmonizome dataset TargetScan Predicted Nonconserved microRNA Targets
Link: http://www.targetscan.org/cgi-bin/targetscan/vert_70/targetscan.cgi?mirg=hsa-miR-4700-5p
Set type: microRNA
Association: target gene-microRNA associations predicted using nonconserved miRNA seed sequences
Measurement: association by computational motif search

Genes (755):
CIMAP1C, TTF2, CXCL13, DDTL, FOXF2, RNF5, CSPG4, OPN5, ZNF474, MBOAT7, LHFPL2, ARAP2, ZNF548, RRN3, ZNF687, CDO1, CELF6, SIX3, MMUT, SLC16A2, ANKRD20A4P, NCOA4, IMPA1, FAM228B, CD207,
POFUT4, MTHFD1, ANKRD20A2P, RTCA, CCL2, ANAPC13, ZNF691, SLC17A2, KDELR1, GBP1, ASB15, RGSL1, RNF115, STAM2, IQSEC1, HECTD2, CCDC85A, DCPH1, HCCS, ANKRD20A1, RNF170, SALL1, PFKFB4, LNPEP, OPRM1,
HSF2BP, CNKSR3, ZNF564, SH2D3C, SAP30BP, PLD1, MECR, SNRPA, UBE2L6, WDR55, DNALI1, P2RY2, GFAP, PCP4L1, SNRNP27, FGR, VSTM4, NRIP2, PRKCG, DNAJC15, TERT, LIN28A, RASSF4, ENOPH1, HSDL1,
TM9SF1, DTNA, MKRN2, KIF4B, TMEM115, RGL3, TAF1L, STAC2, APOM, ZBTB21, BHLHE22, CIC, ZFP64, PPP1R1B, GRK3, UBE2W, ELMOD1, GLP1R, ELOVL3, KIAA1755, C2CD2L, FBN3, TP53INP1, ABCC10, GPX5,
CARTPT, SGCD, HDDC2, DAGLA, TESK2, SPHKAP, ITGA7, TNFAIP3, GLDC, LCE2D, NHLH1, PLEKHB2, SSX2, GLIPR1, BCL2L1, ZNF626, CILK1, LCE3D, SSX1, NCEH1, GLT1D1, MYL6, FXN, RNASE13, LCE3E,
ZNF526, CC2D2B, CIITA, NRG4, DHRS3, SUPT3H, SSX4B, NR0B2, FAM13A, MED19, TESMIN, OXSR1, CCNA2, KRT9, AOC2, SASH3, SERPINB9, CD22, SSX4, DTX3L, THRA, L3MBTL2, DGAT2, SSX2B, MAT1A,
PAPLN, RSPH6A, EVPL, HSD11B1, DNM1L, CTSH, AQP12A, AQP12B, BAAT, PKNOX2, PRH2, RTL8A, REXO4, ENTPD3, WDR72, SSX7, RRP1, AIF1, GRIA4, SUPT7L, CRTC2, EDC3, RTEL1, RTL10, PPP1R9B,
CABP4, PKD1, VTCN1, FLT3LG, PAK6-AS1, ECEL1, UNC13B, MIMS2, TPPP, PDGFRB, TBXT, CATSPER1, GRWD1, ABHD6, RBBP5, IKZF1, CACNA2D2, SLC5A2, S100A7A, GCFC2, EFCC1, ABI2, OBSL1, AQP6, ARHGAP36,
NUP58, C2, SLC1A5, ZBTB20, ANKRD20A3P, SLC38A7, RPAP2, RHBDD2, SLC2A12, TCTA, TNNC1, RASA4, ITGA5, SIRPB1, MACROD2, DNPEP, CRYBG1, NEU1, WNT6, C7orf33, DYNLRB1, SPATA2L, RUFY2, BAALC, MYBPH,
GANAB, DAND5, RELB, ESPL1, ZDHHC18, SVEP1, GEN1, MAPK15, KLK4, PI3, ARMC8, ZNF491, LOXHD1, IL17C, GAS2L1, ZNF648, MTERF1, RAB33B, C10orf88, EGLN3, TRIM7, DHX37, RTKN2, IP6K1, CTSS,
SLC38A9, GALNT15, TAFA2, COQ8B, HACD3, ZNF74, VPS53, CRIP1, MUC6, RUNX1, SLCO4A1, SCN4A, UBXN7, PSMD5, QKI, TBX5, C17orf107, KIAA1671, BAK1, KIF2C, WDR43, POLR2F, COL1A1, SOBP, PABPC1L2A,
PABPC1L2B, STX3, ARHGAP19, MAPK1, TDP1, PCYOX1L, FRS3, FTCD, OSBPL9, CSRNP1, KCNS1, JRK, DGKD, INMT, OR12D3, SLC25A32, CRCP, CHAC1, TOMM34, DNAH8, SEPTIN5, INKA2, SIRT3, EDN2, UBE2L3,
LASP1, MEGF6, ARHGEF18, PLEKHM1, FAT4, QPCTL, ARHGEF16, GPX3, ACACA, NMT1, NIPAL4, PAK6, CXorf38, FOXP4, POLR1G, NRP1, SYN1, BBIP1, FNDC3A, PLXND1, EHD3, TMEM209, FBXO44, TPRG1L, NOS3,
ST18, IVL, PTPN9, PNMA8B, EIF4A2, ADAM8, SLC2A4, CCNQP1, CDHR3, HSBP1L1, EFR3B, ARHGAP39, YARS1, SSH3, MEF2C, MRO, TMEM125, ETV4, DLX4, LRSAM1, OSR2, KPTN, ATP11AUN, PRR34, GSTO2,
FAM135B, CAPZA2, PKIG, CHID1, RHOBTB2, JADE3, ELN, CPE, MRPS23, CD44, POLR2C, RFX7, PPM1D, ANKIB1, ITGA10, DDA1, STS, ZNF619, ICAM1, POPDC3, MEIS3, VASN, SYT2, FGFR1, FAXDC2,
NHLRC2, ZC3H18, CD151, PER1, ALPP, CSKMT, CORO1B, PHACTR2, AKIRIN1, ARHGAP27, SLC36A3, DDX60, SLC39A8, NCDN, CAMK1G, SUSD2, FAIM2, DCUN1D3, FERMT1, ZSCAN25, RARB, UBE3C, CWC15, KIF24, AQP5,
RELA, RARG, DDIAS, HS3ST4, PXN, TGM3, WBP2NL, YJU2B, CTIF, CD37, MYBPHL, LYPD6, TRAF6, FRAS1, WHRN, BCAR3, ALG13, DOK3, LMO3, SCN2B, UBR3, PRKAR1B, BICD2, GALNT16, UQCR11,
DKK3, ZNF585A, FCHSD2, ZNF585B, ADAMTS14, ADPGK, VASH2, FOXN1, CALM3, TSEN15, PDE6G, FBXO10, DMWD, CNGB1, H2AZ2, LDB3, WNT5A, GDNF, XKR9, ITPK1, AP3M1, DDX23, C1QTNF6, KCNMA1, IFNAR1,
LZTS1, SLC9A4, SYVN1, CLPB, PREX1, LRATD1, SPR, TNFRSF14, PTPRS, ACRV1, DAZAP2, ERP44, PEX19, MYBL2, PRRG1, IL17REL, CYP2S1, TMCO4, ATG9A, SLC27A4, SRP14, TREM1, CARMIL3, UNC13A, GPR4,
HSPB6, BCKDHA, OVOL1, PSME3, RBM19, NETO1, CLDN19, NT5C3B, RAB3IL1, ABL1, SPAG9, SPPL3, GPAT2, ADCYAP1, SLC35D4, MLF1, KLK3, CRISPLD1, DCTN5, TSFM, MFAP3L, KDM8, ZNF623, DHRSX, NDC1,
NEK9, GBA2, COL5A3, RAD51B, MTRF1, PSMD9, CACNG6, PCNX3, DNAJC13, KMT5C, PRKD2, SREK1, ELP5, CITED4, IL20, CAT, FECH, CACNB1, EZR, LCN10, C1orf21, PSMD10, EGFLAM, EFNA1, KIAA0319L,
IFT22, FGFR2, ENOX2, LGMN, ZNF518B, TAC3, OLFML2B, CRY2, RBM17, ANKRD34C, RUFY3, TSPAN18, HIP1, DUSP22, CIDEB, CUX2, P2RY4, MTMR2, PEX11B, SLC13A2, PDE12, SLC14A2, SAMD4B, PRR3, RPRD2,
MBP, ICOS, HTR3C, KLK11, RAPH1, CDCA8, SERPINA1, NOC3L, ZNF275, HMGN4, ADRB3, NIBAN2, KLHDC8A, PTGR3, LYPD3, DST, ZNF143, N4BP2L2, RPH3A, ZNF106, RASGRP1, MROH9, PLEK2, MRC2, EGFL7,
SLC38A12, EOGT, BAIAP2L2, NGB, SLC71A1, MAP3K14, SLC1A2, ERGIC1, FMO2, CYP19A1, HAPSTR1, CIDEC, NAV1, FOXRED1, FARP2, USP10, PEBP1, CSNK1G1, NFATC4, SPCS3, RIMKLA, CLSTN1, CXCR4, SNAPIN, OAF,
SRCAP, ZC3H12B, RIMKLB, ZCCHC24, LCE6A, CGREF1, CHFR, SELENOM, NPTX1, TAFA3, HADHA, RUNDC3A, KCNE4, CDK19, DRG2, NUDT11, SUMF1, TMEM215, NRAS, COPZ1, NAGA, SACK1A, PSMB11, TLN2, CC2D2A,
RHOJ, SELENOW, COA4, RAPGEF4, C10orf55, PLEKHO2, NCBP1, KIAA0319, METTL21A, DSE, TP53RK, C1orf116, FBXO21, ZNF688, SERPINE1, C22orf46P, SEMA6A, KRTAP5-8, CLCF1, COLEC12, SAXO2, PPRC1, IRAK4, STMN2, MTHFR,
FAM229B, ERAS, ESPNL, SNX6, COA7, SFTPA2, STX17, PDZD7, CHD2, IFNAR2, PDCD6IP, B3GNT7, KLC2, KRT77, TRIM38, GPR107, PABPC4, CYP8B1, ZXDC, MAPK10, PLXNC1, FLCN, PPIF, STRA13, ECT2L,
MAPDA, TNFRSF10B, SRRM2, TSEN34, MZT2A, GHR, TM2D2, CYP2B6, GRIK5, CRYM, CLDN9, AXIN2, RRAGA, NYNRIN, WDR77, SLC25A23, UBQLN1, ARL10, VPS37C, PLGLB2, PLCD4, SPATA31C2, SLC25A42, MAPK13, MAB21L4,
CRIP3, SUGCT, PSG9, LRRC46, RHEX, OR2C3, PTGDR, CD74, SMIM3, PUS10, ARVCF, C8orf58, NR1I3, KCTD10, TOLLIP, CABP5, DISC1, PLGLB1, CUX1, CSPP1, RBM47, ITIH6, KCNN4, C4orf46, DNMBP,
ANKRD13A, BTF3L4, WBP1L, TP53INP2, RARRES2, CHURC1, MYOZ2, MKS1, SCGN, MED29, HMGCS1, SYT15, ARL14EPL, TBC1D5, TBL1XR1, MZT2B, LDLRAD4, NUDC, FCRL3, PIDD1, FGF19, MPZ, ZNF780B, C11orf21, TEX261,
PNPO, SFRP2, NPTX2, TCEANC, EIF2S3
